# positive regulation of vascular endothelial growth factor receptor signaling pathway

Organism: Homo sapiens
Source: Harmonizome dataset GO Biological Process Annotations
Set type: biological process
Association: gene-biological process associations from curated gene annotations
Measurement: association by literature curation

Any process that activates or increases the frequency, rate or extent of vascular endothelial growth factor receptor signaling pathway activity. (Gene Ontology, GO_0030949)

Genes (15):
ARNT, FGF10, FGF18, FGF9, FLT1, GRB10, HIF1A, IL1B, ITGA5, ITGB3, MT3, PRKCB, PRKD2, VEGFA, VTN

Link: http://amigo.geneontology.org/amigo/term/GO:0030949
